# KDM5A (part 4 of 4)

Organism: Homo sapiens
Source: Harmonizome dataset ENCODE Transcription Factor Targets
Set type: transcription factor
Association: target gene-transcription factor associations by binding of transcription factor near transcription start site of gene
Measurement: transcription factor DNA-binding by ChIP-seq

lysine (K)-specific demethylase 5A. This gene encodes a member of the Jumonji, AT-rich interactive domain 1 (JARID1) histone demethylase protein family. The encoded protein plays a role in gene regulation through the histone code by specifically demethylating lysine 4 of histone H3. The encoded protein interacts with many other proteins, including retinoblastoma protein, and is implicated in the transcriptional regulation of Hox genes and cytokines. This gene may play a role in tumor progression. [provided by RefSeq, Aug 2013] (NCBI Entrez Gene Database, 5927)

Genes, continued:
ALOX15, CDKN2D, MGMT, BTBD17, RUSC1, SHD, PTPN11, CTNNA3, GARNL3, GRK2, GPHRA, SNORD32B, MIR30C1, RALYL, EMC8, MIR499B, MIR760, CRCP, BAGE2, MIR3622B, FBXO16, PELP1, DRAM2, SCNN1B, MANBA,
BCOR, LOC649133, CFLAR, MIR4732, HROB, H1-5, MIR647, SFT2D3, SPOUT1, EME1, LINC00619, PTAR1, CRYBA2, ECI1, MIR770, DBNL, CHTF18, DDX25, SLC16A4, MRPS10, H2BC21, RIPK1, LATS1, KCTD20, FAM117A,
ATAD5, MIR1915, SLC30A3, PPP1R15A, LOC157273, MIR2392, B3GALT1, ABHD14B, RCBTB1, DESI1, MIR4532, GTSE1-DT, SLC19A4P, PXYLP1, LINC00320, PLA2G3, TSLIG3B, MCEE, NVL, H3C7, LOC642236, C3orf38, AGK, MFSD6L, SMAP2,
RBM6, LONP1, SMNDC1, RBCK1, DPP3, CUL4B, CLTCL1, MT1A, MIR495, PRTFDC1, MEMO1, BRD9, RSL24D1, KNTC1, PPP1R12C, DAZAP2, SLC16A13, CYB5R4, GLA, SLC5A3, MIR4325, SLC26A11, ICE1, AP4M1, OCRL,
KDM7A, RPS15, MIR3665, ERCC6L2-AS1, PVRIG, MIR4301, MIR617, INSM1, CBS, SNORD58C, MAK, MIR4511, KMT5A, DAAM2, GHITM, ELF2, RAB30, RPS24, PDE6H, MTX2, CXorf65, EIF3L, SNORD20, GPR180, S100G,
SLC18A2, SLC38A9, GRPR, PRKACB, ARHGEF26, MCCD1, MCTS2, LOC63930, KRTAP10-8, PSRC1, PLXNB3, LCAT, GSC2, FNBP1L, MIR1204, NDUFB7, NR6A1, DNTTIP2, CIAO3, CSKMT, DDX3Y, PTGFR, MIR412, DEFB121, HFE,
GTF2B, ANKRD13B, NOP9, LOC100287632, DEUP1, SNORD91A, SIX1, RPSA, IL37, H2BC9, LOC151174, GRWD1, ATG2A, LOC643623, FEZ2, LOC643387, GEMIN6, KIF15, SRARP, CHRAC1, CPT2, OLAH, HMCES, CYP24A1, SMARCD3,
KAT6A, HMGCR, LOC392196, ARSA, IFI27L2, C8orf33, CBR4, NF2, SDK2, H2BC6, FBXO24, DOLK, RPS7P5, ABHD2, GATA6, MST1, KLHDC3, FHAD1, HIF1A, COL7A1, CGGBP1, MYL3, LAT2, HASPIN, PRR7,
CENPS-CORT, ARHGAP42, PIK3R3, LINGO2, SNORD114-8, ARHGEF2, RETSAT, SLC25A14, NKTR, NRF1, FLJ13224, NBR1, PLPP6, SDF4, GPR161, ACTR6, FBXL18, OR2V2, MARK2P9, LHX3, MIR539, SGK3, LOC100507557, GPATCH2L, CD46,
OMD, SMYD4, MTFMT, GARIN5A, POLR2H, OR8B2, LRR1, H2AC19, RALGAPB, ADK, GNA11, IFNA2, MIR3162, SLCO5A1, EVI5, NXPH1, DLEU1, MIR219A2, LRIT2, BHMT, ACE, HARS2, DDIT4, BEX2, LOC728743,
RPA3, NUDT18, ANKRD55, GFER, DOK4, POFUT1, S1PR2, MIR139, RPS5, LARP4B, C1QTNF7, PCLAF, NUAK2, FAXC, GARIN2, LOC554206, SPMIP3, LARP1B, AMN, NKAIN4, PLEKHM3, MAP3K13, SLAMF7, CNTN6, FKBP7,
HCRTR1, RGMB, RIGI, PIGZ, PLAAT5, COPB1, ALG3, OPALIN, RFX4, ADORA3, RBPMS2, CIRBP-AS1, IQCJ-SCHIP1, HIGD2A, SNORD32A, SLC39A3, ABCE1, CWC22, SAXO1, LSM14A, PNPLA6, GPR15LG, GPR19, OLIG3, DAO,
AQP3, INPP5B, MIR3914-1, LRRC25, CD84, C19orf47, ASB1, QDPR, ELOVL3, SMIM24, FBXL22, PABPN1, PLEKHG3, C1orf35, EXOC8, KRTAP19-3, GPD2, MYG1, PPP1R14D, MDC1, MYLK-AS1, FBXL12, EOLA1, NAP1L1, SIX3,
PHC3, HUS1, RIOK2, SLC5A11, FCHO1, KARS1, C1orf53, ANKRD24, ME1, FGD3, NLRP4, SAMD10, MRPL55, MIR671, LINC00851, CERS5, PSMD13, ADH7, GNB1L, KBTBD3, HTATSF1, BAX, SLC37A4, SECISBP2, S1PR3,
MAP3K8, GLCE, ADCYAP1, CYCS, MIR4765, CACNB3, PTGES, OR51D1, WASHC4, MIR376B, IFT80, NUPR1, E2F8, ATXN3, MIR363, MIR1197, DSCR4, SBF1, DCTN5, AP4B1, MIR4665, CCNL1, EIF1, MIR208A, CDC5L,
ARHGAP35, FAM187B, RITA1, CPNE2, EHMT1, LOC286114, MIR1260B, MIR105-2, ESRP1, MAK16, NHLH1, MTA2, BLOC1S1, SALL4, ATP8B4, FNBP1, MIR3667HG, MIR2054, OSTC, PAOX, CAMKK2, MDN1, MIR663B, FLJ36000, AIMP1,
AGAP11, GLIPR2, PTRHD1, MAPKBP1, PGA5, ALG12, OXSM, DLG2, AVPR1B, C9orf152, CGREF1, PEX1, KCND1, CYLC2, NME7, MIR515-2, DNAH6, H2AC13, CHRDL1, MME, DNAJC8, MRPL42, COXFA4, CPNE1, PIK3R4,
ERVFRD-1, KLHL4, KIF25, DNAJC3, C6orf132, SNORD115-17, NRP2, NEDD4, CDK20, PFDN1, HYPK, KLHDC10, AKR1C1, MRPL54, MIR5095, C16orf89, ARHGAP25, C1orf74, PDS5A, MIR3671, ASPH, PDE1B, KLHL22, BEX4, NF1,
SNORD115-45, DDX41, SCN5A, CAST, OR6C75, LINC00229, LINC00421, APPL1, NCR2, GPATCH8, EVA1B, KHDC1, TEX44, HLCS, CBLL1, MELTF-AS1, ARHGEF37, IL3, NAE1, MIR4465, MRPS14, SAP30BP, GOLGA5, MCM3, DRG2,
DEDD2, C10orf62, CKLF-CMTM1, MIR3184, FBP2, ARF4, GUCD1, NAV2, METTL17, CIBAR1P2, PPID, TLCD3A, CIMIP6, LAMTOR2, LIF, ACOT13, MTG2, RBMXL1, CLCN7, ATP5F1EP2, ARPC4, CASD1, AKR1B15, NMB, CHEK2,
NCEH1, MIS18A, AVL9, SELENOM, CYSTM1, LMLN, NTSR1, SMO, GPR137C, FMC1, ACSF2, MIR409, LOC284648, CLPS, EXTL3, PEX14, PPM1J, LHFPL1, ECRG4, OR6S1, NFATC3, NMT2, SNORA4, PLRG1, KLK4,
C20orf144, PITPNM2, MRS2, ADRA1B, INPP1, ERAP2, HMGB2, GPR176, EIF2AK2, MIR19B2, AMPD3, GPHA2, AMD1, BAP1, PCBP2, LOC100129518, CCDC80, GATA3, RPL22, DBF4, ARL4C, MALT1, SLC2A8, TIMM29, NFYB,
PNMT, CENPM, LRP5, RXFP3, MIR3940, ANKRD36BP2, EFCAB12, LGR5, NEGR1, ALX3, DAB1, FTSJ3, P4HA2, ATP5MG, DHX38, DHX30, CORO1A, PCOLCE2, JPT1, ITSN2, SLC16A11, RPS10-NUDT3, SEMA6D, CPT1B, IBTK,
EBPL, ANGPTL6, PEAK1, SNORD4B, RFTN1, SCAF11, SLC1A5, CACTIN, RBM26, MYH7B, HAUS5, ROR1, RBPMS, H2BC8, MPLKIP, AGPAT2, EPB41L4A-AS1, RPS29, NPBWR2, FAM131B, SERPINE1, LRP10, CAPNS1, RNF185, SLC39A1,
HSD17B14, RPAP1, PRR5-ARHGAP8, NEIL1, PDK2, ING1, CACNA1B, MIR4262, PAX1, SDE2, CYP19A1, PODXL2, RARS2, RNF39, KRT19, OTULINL, EEF1A1, RNASEH2A, SLC9B1, LRRC57, SFI1, SNORD59A, MIR543, SENP2, DMAC2L,
DDIAS, ARHGEF10L, ATP2A1, NABP2, SDK1, NCAPH2, MICAL2, ANAPC1, SLC9C1, CDKL2, PIM1, MACROH2A2, CAMK2A, PCDHA4, MIR520E, MPND, ARHGAP21, CLPP, PCYT1B, MTF2, AP5Z1, PCTP, KRTDAP, RPE, PNMA5,
SEMA5A, MXRA8, PXDNL, BCAS2, OSGEP, DTX4, GLRA3, PDCD2, IMP3, LINC01011, PLXNC1, BPGM, NENF, PCYT1A, MAP2K7, JKAMP, CRNDE, MIR3911, LRBA, USF3, ADRA2C, SMC6, BMP2, CACFD1, GAL3ST4,
S100A16, FAM86FP, H1-0, RRP7A, EXOSC1, OR1F1, KCNN3, NKRF, CASC15, IL4R, SNORD115-1, FOXL1, SNORD66, FAM47E-STBD1, NOP58, GPR3, A1BG, CD47, GTF3A, MIR135B, GLDC, GPR85, SH3BP5, GOLGA3, FIBCD1,
RBM19, CTSLP8, PIGF, ATP7B, SH2D3A, BCR, ADAMTS12, ATP6V0A4, RXFP4, ABCC13, LAPTM5, FOXP3, PLEK, BBLN, RABL6, CNTD1, SERPINA1, LIAS, SKA2, SMARCA2, C19orf25, NAXE, C1orf216, SLC18A1, HSD17B13,
C9orf43, GEMIN8, MARK3, BCL6, CDH22, R3HCC1, LRRC3, SLC15A3, MED31, DDOST, CSMD2, MIR1283-1, PAN3, HDAC5, EXOSC4, DCPS, SETMAR, PRSS50, CCDC8, IKZF4, DMRT1, FDX2, SLC37A1, MIR545, LRGUK,
PACSIN2, SH3GLB1, ABCC8, COQ10B, PIP5K1B, PDE1C, LRRN4CL, PARD3, DEK, PLEKHA4, GPSM1, ATP6V0E2, ERRFI1, CMKLR1, CHMP4C, OR4N3P, COA6, MIR3201, CYBA, IFNE, POFUT2, ERICH6B, RAC3, SNTG1, NLRC5,
INSIG2, PPCS, NUDT8, MIR1291, MBOAT4, CYP20A1, RLBP1, ATG5, GPT, IFI6, FASTKD1, FATE1, RTL10, HMG20B, KCMF1, IL21R, LINC00312, RNF182, MIR4742, PSMD3, BTG1, ATF5, FES, PIKFYVE, PKP2,
CMC4, BLMH, PPP1R14B, MOCS3, GARS1, IKBKG, PTGR1, AVP, PRF1, CEMIP, MRPL51, PTX4, MSL2, MIR4741, DDI2, MYLK3, RBM14-RBM4, SNORD58B, GABRG2, SMAD5-AS1, HIPK1, DAB2IP, DUSP12, LOC100130331, POMGNT1,
RAB23, PRRT4, RNF170, OCIAD1, KRT75, IRGM, API5, LAMTOR4, CTSC, MIR181B2, GALNT16, OFD1, CHP1, MIR4781, LOC653486, SMIM7, LOC100131655, RADIL, PIAS3, LRP6, FTLP10, PHKG2, IPPK, LRRC49, RCN3,
HNRNPM, STEEP1, LINC02901, PLPP2, MIR320A, FBXW7, FAM177A1, MIR4733, RD3, RNASE7, AKAIN1, KLHL6, YJU2, RNF149, BRI3, LOC100287846, ARL5A, ISL1, EIF4A2, DRD1, SACK1D, NBR2, RPS6KB2, NOS3, NOTCH1,
REEP2, CARMIL2, PLPP3, PCDH12, EFS, NME2, RANBP2, CPNE4, CDK19, FRS3, GINS4, SLC25A37, S100PBP, RPUSD1, CDC16, EXOSC5, CCDC74B, C9orf72, DANCR, COASY, MIR34B, LSS, P4HA1, IQCJ, CHD8,
MRPL34, MIR600, CYP2S1, PAX9, PRKCD, MTHFD1, CRYBA1, MIR449A, MIR9-2HG, PDCL3, ACAD8, ARL14EP, NDUFAB1, ATP5MC1, BCL2L2-PABPN1, DPH5, MOV10L1, RABIF, HPS5, LGALS1, MIR146B, JUP, BATF3, CXXC1, FARS2,
CCNI, SNORD121B, POU2F3, PPOX, PRKCZ, PIGL, FTCDNL1, MIR1323, SFTPC, SLC4A3, PROS1, MIR3154, GRM1, RASL10B, HTR3B, KLHL42, SMPDL3A, CLCN3, DCAF10, LZIC, SHPK, MYRIP, OR4X1, LRRC10, CACNG4,
SLC24A2, GSTZ1, BCL2L13, CDO1, MAEA, PKHD1, DRC8, RBM34, E2F2, SNORD115-20, NDUFB8, LYZL4, BCL2, MICOS13, CCNJ, NPAS2, MPHOSPH8, PSKH1, PCID2, GORASP1, HEMK1, PGAP1, PAXX, NPHP4, LPIN2,
BBOF1, EFHD2, RPSAP52, GRIN2B, SLC35C1, MIR1910, PPP1R7, HCK, C22orf15, NCBP3, FUT9, CTNS, MIR212, OPRL1, IGFL4, PI4K2B, DENND3, ARL5B, PCDH1, ARMH4, CEP55, FLJ44635, AP2A1, CPAMD8, CLK2P1,
ITGA6, SEPSECS, RBM47, LSMEM1, MCTP1, ANAPC4, DDX6, MICAL3, CDC42SE1, CAMK1G, RBM41, RAPGEF2, MIR4254, MIR330, MIR3191, GNAI1, SLC52A2, GDAP1, CUL4A, SNORD116-9, IRGQ, RABAC1, GAK, SNRPA, MAP3K10,
ITGA10, PPT1, ACTL7B, IL1RAP, BRSK2, CLNK, DCP1A, NRBP2, B3GAT1, DHX35, DYNC2LI1, FAM81B, OR9A4, COX6B1, GPD1, MIR1537, FNTB, SFXN5, ARL8A, CAPN11, DCHS1, LGI4, H2AX, FOXN3, CARD9,
MIR3622A, ANKS3, CDC26, RRM2B, DCTN3, MORC2, SMUG1, SLITRK1, FSTL3, FBXW9, MIR1277, PPP2R5E, NSDHL, GGA1, KIAA0586, OR1K1, MRPL45, DENND4C, OTOR, SLC4A4, HERPUD2, OTUD6B, DNAJC10, MANEAL, SNORD4A,
SNTA1, POMC, CCR3, RASSF2, PDCD11, KIF18A, PPP3CC, COPS7A, LOXL3, ANKRD13D, PLXNA2, SNORA53, HHEX, CAMK1, LOC200726, ID3, BPNT1, BAG4, SLC30A10, RUSC1-AS1, MECOM, GJA4, SIKE1, NTRK2, PLAGL1,
AFF1, MIR4323, CHMP4A, QSOX2, LOC100288748, TESMIN, CHMP1A, LRRC19, SART3, GLT8D1, CREBZF, MIR4772, AIDA, RASSF6, NDUFS1, MFSD1, FAM168A, DUSP5, CD207, TAFA5, NLRP9, FBXO39, MIR4634, PLAA, EPCIP-AS1,
IL27RA, CENPS, SERPINE3, EME2, PCSK9, HOXA4, ERG, PUS10, PREP, NPPC, RTL6, SCFD2, SDHAF4, ARMC10, SENP8, FAM241B, NDUFS4, ENPP2, CIB1, FERMT2, PHF11, CHKB-CPT1B, CYB5D1, EPX, GLTP,
REP15, RIDA, STPG4, PRORSD1P, GSKIP, RPL30, SPEN-AS1, COMMD2, M6PR, ARMH1, GREP1, CLHC1, SKA3, NDNF, LRCH1, LINC00160, GPX8, PTPN6, LINC00235, BRS3, CYFIP1, CECR2, COG6, LOC646268, KCNK3,
NHSL3, SNORD115-48, PPIA, FAM174C, RNF113B, SLC35D2, NCSTN, SAMD8, MAPRE2, MIR4458, ESPN, LOC729911, PATL2, DCAF4L1, PMPCA, PPAN, LOC100506172, ATXN7L1, CCDC134, PIP4K2A, RHOT2, P3H1, PET100, PRIMPOL, GGPS1,
AADACL3, NUDT16, CASP3, INF2, ABCA15P, SNORD56, PTPN13, DZANK1, SNORD115-13, DEFB135, LOC400940, RSF1, CNBP, RNF223, LNP1, ELF5, MIER2, KCTD12, SNAR-B1, ANK3, JAKMIP3, COPB2, KAZALD1, FCHSD1, PGAP3,
MIR4659A, NCBP2, BRD3OS, ATP6V0D1, BAG1, ADIPOR2, HAPLN2, SLC25A28, SNORD88C, ZNF22-AS1, HCFC1R1, LRRC75B, EFHC1, GJC3, DTNA, OR52E4, CEP85L, PLEK2, CECR3, MIR21, RAB37, APAF1, AMOTL1, CRK, AANAT,
AGFG2, PAIP2, SNORD116-14, EFL1, APPBP2, GLRX3, MIR4278, DNAAF6, DBT, ALPK3, MARCHF3, CCDC6, BLOC1S3, LOC100131564, CDC6, OR5B17, MIR3140, GPR119, MIR516B2, LYPD6, LOC648987, F3, PDIA3P1, NAGA, RORB,
MIR206, IFNAR1, LRP5L, SLC30A7, MIR4446, FGL1, MIR3199-2, COL8A1, LOC100506023, CTNNBL1, MIR451B, MIR432, H2BC26, PPP2CB, PLEKHG1, KRT1, GPR142, GASK1B, RUBCNL, NME4, CXCR3, CEMP1, IL11, CCDC88C, CAND2,
LINC00596, CHST1, NPPA, BMPR1A, NPB, C3orf18, FRA10AC1, ERCC6, C5orf46, EFNB1, MIR627, SAP18, HEATR5A, EIF3D, AGTRAP, ARHGEF33, SLC39A4, LRRCC1, COL5A3, CPSF4L, PCDH17, HK2, RUNDC3A, OR7A10, NYNRIN,
KIAA0513, ABCA5, FDXACB1, SLC4A8, MAP3K1, RPL21, LINC00111, MCRS1, DOCK8-AS1, NOB1, PRR19, MDH2, REC114, CHRNB2, CD52, MIR500A, CLEC11A, EPG5, SNRPE, NHSL1-AS1, GSTTP2, OSTM1, ETFDH, SNHG5, ANXA11,
C5orf15, NOC3L, ELAPOR1, ELP1, COX6C, RETREG1, NPR2, DCAF7, CFAP43, ESPNP, NKAPD1, PPARD, FLJ23867, MIR3177, C9orf163, PAX6-AS1, HSPE1, KCNK2, MIR4779, OR14C36, PLA2G2E, PPP2CA, MIR3182, GNL2, NQO1,
MIR4514, CCDC120, DARS2, SNHG29, MID1IP1, CFAP100, HEXIM2, PPP1R12A, SLC38A5, H3C1, FKBP10, BOD1L1, ANKHD1, POLDIP2, MIR29B2, MIR324, CD209, POLR2A, RNF112, SLC13A5, NEK8, LOC285484, MIF4GD, LZTS1, ACBD3,
MAP2K1, SDSL, N4BP2L2, H2BC11, SMARCE1, CRIP3, CDK16, SNORD116-29, GPAM, DCK, SIRT2, KLK2, RNASE4, BASP1, LRRC8C-DT, PPP1R12B, MTTP, MMP19, PPHLN1, FAM120B, GRIN2D, DDAH2, LOC440700, CHCHD1, C2CD4C,
SIGIRR, KCNN2, PARL, CHMP4B, CDKN1B, COL8A2, H3C3, FBXL14, SNORD115-34, EIF2B1, CETN4P, SERTAD2, SNORA70C, SGCE, MIGA2, ATG16L1, SERPINB1, GSK3B, KCTD11, RAB13, MIR1278, ANAPC13, GRK3, SNORD115-40, MARF1,
OR4L1, ARRDC4, MIR431, AKAP8L, DMD, PTPMT1, PRKD3, EP300, SLC39A14, ARK2N, RAD9B, PACRG, DNAAF2, H2BC4, EXTL2, HSPA9, SNORD36B, PVALEF, LOC440600, ATP2B2, DDX56, GEN1, RPRML, GPR157, JADE1,
MED19, RP9P, MISP, BMP1, GLIPR1L1, ARPIN-AP3S2, MT1L, MAP3K21, NUFIP1, ATP2C2, P2RX6, CEP78, DNPEP, H3C6, SMARCA5, NQO2, SYNE3, PRRT1, MEOX2, NSRP1, NTRK3, RSRC2, EIF3B, PCNAP1, CCDC25,
RAP2B, RGL4, NUCLEOLIN, MAP3K11, LDAH, MOK, MAOA, CD2AP, RAB15, KLF5, HELQ, FAM180B, FIG4, CST8, RPL29, RAB22A, RAB40B, CRIPT, ECHDC2, NIF3L1, BCDIN3D, SCARNA18, GABRR1, MIR22, NWD1,
FBXO7, SLC22A6, IFT22, GALNS, PEX11B, NUP205, QTGAL, MIR33A, CEP295, SLC7A1, IFNAR2, PFN2, AMDHD2, NCKAP5, CCAR1, ERI1, GABRG3, PREX2, CMTR2, KIAA1143, L3MBTL3, COX6A1, PCDHGB1, PPP2R5D, MCAM,
ARIH1, R3HDML, HAPLN3, SNORA84, NIBAN3, BLVRB, MIR1539, SNAPC5, PHETA2, SCRT2, PCBP1-AS1, GTF3C1, HMGCS1, SF3B1, MIR4760, RBFOX3, NAV2-AS4, ARL6, SCO2, GRAMD1B, SHISA4, EIF5A, MIR1911, CCDC60, LOC100129931,
PRRC2C, NPM2, PRELID3A, CKAP2, SNORD12C, RIC3, LINC01465, AEN, CDH24, CNOT9, RANGAP1, SMARCC1, ALAD, RPL13AP3, PMM1, KCNAB2, LOC493754, LMNA, MIR4674, MYL12B, DDX50, MIR935, CDC42EP4, IL9R, PRSS56,
CSAG1, SLC25A22, CDS1, CUL2, FGB, CDIN1, ETFRF1, GLRX5, MROH8, GTPBP2, SLAIN1, RBM18, IARS1, CEP20, MASP1, RNF166, PIMREG, SLC71A3P, LINC02716, FAM76B, NRADDP, DLD, BMP8A, PLEKHG6, NCBP1,
GRM2, KIFC3, EPM2A, NAXD, CD300E, NFYC, KIF4A, PC, LOC100130417, LAMTOR1, NUDT21, CXXC4, NRXN2, ADCK5, CBY1, SLC43A3, IGSF11, ARPP19, MIR3190, PARP9, AK9, ILRUN, LINC00612, ANKRD16, MTRF1L,
MIR3910-2, LIN54, MIR182, RPL13AP5, BSND, PAFAH1B3, NECTIN2, RANBP3, C6orf118, MLEC, MRNIP, IGHMBP2, RAB11FIP2, ALKBH4, CAMSAP2, BPIFC, MEOX1, PRG2, PHAX, EXO1, NAT9, HNRNPUL2, OSBPL8, PELI3, DERL1,
MIR4475, GSTP1, CLIP3, MTRES1, GLI1, COL4A1, SCARNA2, APP, MTMR12, NR1H3, MIR4691, MINDY3, MT1B, NUDT3, ADAT2, NOTCH2, GARIN1B, LAGE3, MCPH1, FAM114A2, HDIP1, DDX42, MDH1B, LIX1, MTBP,
NDUFS6, ACADVL, PSEN2, LRP1, UTP4, ADAMTS1, LOC100506083, CTC1, FAIM, FAM193B, MCTS1, MIR4485, SENP3-EIF4A1, MIR7-3, BCORP1, SCN8A, NXPH4, PURA, PROZ, CD63, ANKS1A, RALGAPA1, ALDH7A1, RSBN1L, LOC100505478,
POLN, PRRT3, MIR1251, COQ10A, ARPC1B, LOC145783, LOC150776, SCML4, DIXDC1, PCDHB12, HOXB9, LPP, HS3ST3B1, RAB11FIP4, RPL27A, MTCH1, ABCB7, SLC31A1, ARG2, MPI, HSPE1-MOB4, SLC46A1, LURAP1L, EPHB3, KRTCAP2,
CCR1, CCL14, SNAP91, IFNL1, IREB2, CACNA1G, ARG1, KCNE1, PAEP, KRTAP8-1, SERPINA9, PIBF1, ADD1, CA6, RIPOR2, RNH1, PRP4K, FEV, ATAD1, SNHG9, MIR1205, FNTA, FBXL19, JMJD8, RSKR,
CCDC14, BECN1, RBM33, DZIP1L, OTUB2, AHR, CHCHD7, GCK, NFRKB, NOSIP, OR1B1, SF3A2, GAS2L1, CHST14, RPN1, ATXN7L3B, SEC61G, MIR423, FAM161B, IDE, PRMT6, CLPTM1, AIMP2, MED26, GRIA3,
DHRS4L1, CSF2, RPL23A, PSCA, COLEC10, GLOD4, PIWIL4, HENMT1, LNX2, PSMC3IP, MIR378D2, PCDH9, SCOC, MIR507, FBXO2, LPAR2, SNORA68, C1QB, ACACA, ATP6V0C, CHST5, ASMT, IDH3A, MED17, RPL36A,
PDE11A, BCKDHB, RABGAP1L, ATRN, RBM20, MFAP3, SLF2, CLK1, AVPR2, SLC34A2, CCDC59, AFF4, EIF4EBP3, CDC27, MIR4794, PDGFC, MCF2L-AS1, ABCA7, CASTOR1, ERMARD, DIO1, SELENOK, RRP9, GRM4, LOC143666,
RBL1, H2AZ2, SLC71A1, MBD4, SMIM13, SHMT2, DOC2GP, APBB1, MIR4420, HARBI1, ACR, SAMTOR, LOC284412, SNORD103B, RPL18, BNC2, SNORD42A, KDR, ALG5, FARSB, COX11, PLXNA4, PSMB7, RASIP1, RTN4RL2,
DHX57, NUDT7, H2AP, GLS, PXK, MYH11, POLRMT, LOC100272217, SEC22C, MOSPD3, SLC35G1, PPP1R21, CCNB1, SIRAL2, GALNT4, NUP35, MIR136, MYO1H, NFE2L1, SNORD80, MERTK, SNF8, RBX1, ASB13, RPS6,
GALNTL6, MFAP5, PIGK, SLC27A4, MIR300, GGH, GPR183, NAA80, CST9L, MIR526A2, CTRB2, CD300LB, DEFB118, CEP89, MZT2A, DKFZp451B082, C11orf87, SNORD115-42, GXYLT1, ETV3L, MARS1, GFRA3, CDC25A, MIR603, MIR1200,
MED21, CPA2, PAFAH1B2, RHBDL3, EPC1, PLA2G2F, LOC100506422, EXD1, MIR602, MYH1, KRTCAP3, GMFB, AK1, CSNK1A1P1, CUTC, FOXS1, RIMS2, ACO2, CARTPT, H2BC15, MIR374A, CHODL, COL2A1, POLR2F, DNAJC13,
SLC7A14, PDLIM1, ALYREF, NME6, COG2, PDP2, BIN3, CAPSL, IGIP, MIR767, DSCAML1, ALS2CL, GNG11, BAAT, LMBRD2, CASP7, DGAT1, KLF7, LRIG2, CER1, H1-9P, SIDT1, LIN37, DIAPH3, ARSI,
LPAR3, RPUSD2, FAM86B2, ACOT9, MIR4722, DLX6, MIR3160-2, PI3, CD247, NCKAP1, NIPSNAP2, HSPA7, GPR162, ADAMTSL1, PKNOX2, CCR2, SMIM10, CAAP1, PRND, PFDN5, C1QTNF3, SNORD61, RPL7L1, GABPA, FBF1,
MED10, PSORS1C2, PPARA, CSNK1G2, LOC441455, PRNP, PPIE, NUMB, MRPL58, MTDH, DIS3L, RMI1, FOXD3, EXOC2, BET1, BBS1, SERINC5, PSMA5, FASTKD5, MRRF, POM121C, MYBL1, HSCB, MIR190A, RAB25,
RAB8B, ATXN8OS, GTF3C5, MLLT3, BCAR3, MIX23, MRPS31, SCRN2, SLC38A8, OR5P2, CSNK1G1, MIR4695, CPSF6, NDUFA1, DHX8, ELP4, CDK13, BEST2, MC2R, BICDL3P, OR5T2, ROM1, LINC00471, OAZ2, SAMD7,
VCF1, PSPH, CLIP2, EXOC7, MIR3918, CCNT2, DCLRE1C, CADPS, FBXW2, POLR3A, GBP4, ISOC2, ADGB, ASB2, SHISA7, CRTC2, SNORD114-21, DKK1, MRPL32, REXO4, SMARCC2, ITM2C, CASQ2, ALKAL1, POU4F3,
GPR101, H2AC4, MIR630, ARL1, KIF14, SNORD87, PARD6A, SDHAF1, KEL, LDB1, GSTA5, ELMOD1, MUTYH, PACS1, ARRDC2, PLEKHB1, GYS1, RNF31, CNNM1, DYM, CDC42BPB, MIR4321, RPS27L, RPL9, PFN4,
RNF10, GBGT1, POLE3, MSMO1, FGF22, CLN5, HMX3, CHPF, MIGA1, MNMIP1, CLVS2, MOCOS, PGM2L1, LOC284578, NDUFAF7, KCNJ1, NEUROG2, MIR4492, GJA10, KRT26, HSD17B10, RNU5E-1, KCNU1, GPR62, PLD5,
GTF2H1, MIR4326, CACNB2, HAUS8, ALKBH3, DLX4, MGC16275, KRABD4, SEC16A, SNORA2B, PICK1, ANXA1, OR2M3, SEC62, MRPL3, SERINC3, SNORA70B, MIMS1, IGSF21, DIPK1A, INTS9, LY86-AS1, PRPF31, KRTAP1-1, FLT1,
FABP7, MLLT11, MPDU1, HDAC2, GATD1, MIR3143, SENP7, MSMP, ALKBH2, FAM107B, SLC10A2, CSNK2A3, IMPACT, GTSE1, ARID4A, LGALS7B, HDAC9, RRAGA, PPP3CA, PWAR5, FAM151B, LOC441025, CLOCK, LSMEM2, EAPP,
NR1H4, SLC25A30, RUSC2, ARSJ, CTNNAL1, NMT1, MMP28, LOC100507346, FBXL17, RRP12, PPP2R2A, PSME3, GPR15, PRSS41, SLC27A3, RAB28, BTBD8, SNORD35A, MBOAT1, MIR3194, ADGRV1, PLA2G2C, MIR150, NOVA1, SEC11C,
MCHR1, ERBB3, MIR4479, BCAT2, AMIGO3, OR5AN1, SLC12A4, MFAP4, E2F6, COG8, KIN, RBM3, FGF11, PIAS1, ECEL1P2, RNU4ATAC, BBS12, PIGO, EDRF1, PLEKHA3, DIRAS3, CRYBA4, EIF3J, SERPINB7, C8orf44-SGK3,
SNORC, G6PD, SLCO1B3, PREB, GPATCH2, RTBDN, CCL16, IFI27L1, COX8A, RND3, NECTIN3, POU4F2, BSX, LOC100507373, PMS2P4, KRTAP12-2, DNHD1, MSH6, ARCN1, MCM7, RAP2A, PIN1, SCRG1, LHX8, NUP62CL,
MIR648, DYRK3, ATP13A1, PCM1, EPB41, RIPK2, NICN1, PAQR7, SNRPA1, SAFB, SLC6A17, MORC3, OR5K2, KRTAP27-1, DSTN, RABL2B, ITPKA, ATP2B3, LINC00327, NMNAT1, SNORD110, DDX21, C7orf33, CILP, ALKBH1,
CCDC32, BHLHA9, NCAPG2, PATL1, DPH1, ARRDC1-AS1, RBP2, OARD1, C5orf22, RAD51, CAP2, ARAP3, GPAA1, LOC653712, CCDC167, LRRC45, MRAP, C11orf86, NDUFA7, MAGI2-AS3, LIN9, FRMD3, KRTAP5-6, JOSD2, CYB561A3,
LCMT1, COBL, LPXN, SHTN1, PERP, ARHGDIG, PADI2, INPP5K, KLF10, UQCC6, CDKL5, BANK1, AK7, FTCD, MDH1, DRC9, GALNT6, GRP, NDUFS3, FAF1, NR1D1, PPP2R1B, SAMD9L, NDC1, SLC24A3,
MIR4786, KLHL35, CCN1, CRY2, IFITM2, CENPO, GEMIN5, HIGD1B, COPA, HSPA4L, GPC6, CAV1, CHPF2, MMADHC, PLPP5, RNF141, ATP5F1E, CEBPZ, ATP5F1C, ECE1, GDF15, RBBP5, GDPD3, BLOC1S2, CAB39,
H4C2, AMOTL2, MIR933, SNORD124, PEX6, SLC6A13, SEMA4A, AKT1S1, METAP1D, ABCD1, DNAH2, BCL9L, PMFBP1, SLC35A5, DHX33, NFS1, CMPK1, LSM1, IGFL3, MIR4524A, SLC43A1, SNORD115-19, KATNBL1, MIR4721, NUDT9,
PHF23, PMS1, DPYSL2, MIR130B, METTL21C, CD1B, ANKRD42, PRKRIP1, H1-2, MAN2A1, COQ8B, VEGFD, RTN4, DAND5, DKK2, MIR3199-1, PPIG, LINC00426, GNA14, NEFM, MPP4, METTL25, MX2, LOC100268168, MDM2,
SEC13, C11orf42, LOC100288846, DNAJC7, PGRMC2, DIAPH2, PHAF1, MYC, RELT, SH2D1A, RHOT1, ITGA2B, MRPL20, MAPK1IP1L, RNF214, RNF220, LOC93622, MIR3618, BEX1, MIR141, KRTAP10-7, BANP, MIR4743, BDKRB2, AREL1,
CREG1, CDHR3, SEC63, ETF1, H4C9, ITM2A, GOT2, FAM163A, GGA3, HSPA12A, ACTG2, OR1C1, IPO4, SNURF, PLGRKT, PLA2G4E, DNASE1L2, HYCC2, AGPS, GAS2L3, PGLYRP1, LOC100129316, GABRR3, OR10W1, NCLN,
ANKRD40, ADAMTS6, G0S2, PCDHGB6, CADM4, MIR3678, OSBPL9, AFTPH, SNTB2, PEX19, TAFA4, PLD3, SF1, GCH1, H1-3, INAVA, HARS1, CDKAL1, KCNQ1OT1, IDI1, FABP5P3, SNORD52, ECD, RAB18, LMAN1,
FBXO31, RUVBL1, RRP1B, HAUS7, PRKCH, HSD3B7, BTG2, FBXW5, OTUD6A, SNORD115-43, CEP170, CHSY3, DNAAF8, KCNK7, ASTN2, PIP5K1A, SCO1, CHMP2A, MIR26A1, RBM44, QRFP, CNN1, GRK1, PSMD10, CHEK1,
LRP11, B9D1, COX7C, LEPROT, ELK4, CDCA3, LIN28A, LOC149950, FBXO48, NCKAP5L, ENTPD2, LINC00652, MIR885, CCDC140, LUZP1, PCDHB5, IL20RB, ENDOV, BCRP2, NKAP, KRT222, MED9, SLC25A17, PER1, DPAGT1,
CYC1, RAB21, KREMEN1, MNX1, LIN7B, SNORD115-30, RAB5B, SLC22A23, PANX2, SIAH3, AGGF1, C17orf107, BCLAF1, PYCR3, MIR1193, SNORA71C, IL17D, SMC3, SCGB2A2, ARHGAP19-SLIT1, MROH6, MYF5, BRINP2, ATP1B1, ANKRD36,
MZT1, DLGAP3, DYRK2, PRKY, GRIP1, CBX3P2, CDPF1, CHPT1, PSMA3, CCDC34, SH3BGRL, SMTNL2, SNORD116-16, ARID1B, MT2A, PRXL2A, NUP37, RPLP0, HELLS, LINC00158, HPGDS, OR2S2, CACUL1, ARHGEF9, NOL9,
KLHL2, DDX49, PCNP, CGN, MYORG, EIF4EBP1, ARV1, SLC7A5P1, SHISAL2B, NDUFAF2, PRMT9, GPR155, INPP4A, RSPH1, KLF6, NOX3, ATP6V1H, OLFML3, CCDC13, GFRA4, SEC14L5, QPCT, FAM135B, CYP1A2, NHLRC2,
ERVV-2, LINC01548, DNAI2, PSMD12, CCDC121, IPO9, ANTXR1, PROM1, CCDC39, HSPA12B, PRDM8, NGDN, CCNC, PRX, AGBL1, EXD2, ALG1, MBNL3, EBNA1BP2, SCAMP3, SIX5, C1orf52, PCGF2, MAN2B1, DNM1L,
NAA50, PDPK1, GLB1, NOTCH2NLA, DVL2, FXN, PUS7, EDDM3A, PIN4, ASAH2B, CINP, FAM124A, FAM234A, FBXL5, HRK, MICALL1, HECW2, RFT1, MGC12916, BMP7, OSBPL5, PPP1CC, SERPINF1, ALDOA, ADCY7,
MIRLET7A2, RBM11, ECT2, PGPEP1L, LOC100505918, PPP1R3G, SHISA2, KLHL23, KIF5B, AP3S1, ZBED8L, MTAP, MRPL23, METTL26, CHMP1B, OR9K2, ERAS, MAPK11, CLDN7, GPR88, PCCB, C21orf91-OT1, COL20A1, ACAD10, ATRIP,
LOC100132891, C2orf66, NOL6, PRR11, FHIP2B, RAB5C, NLRC4, ACOT8, SARAF, LINC02880, PRMT3, CUL1, RYR3, PRH1-PRR4, ADGRG3, ETS2, MYBPC3, AP1G2, PADI4, SLCO3A1, PIK3CG, KDM8, NDUFA13, MMP23B, ERMP1

Link: http://www.ncbi.nlm.nih.gov/gene/5927
